microRNA set: SNX24
Species: Homo sapiens
Database: miEAA, NPInter mature

microRNAs (5):
- hsa-miR-129-5p
- hsa-miR-130b-3p
- hsa-miR-19b-1-5p
- hsa-miR-330-3p
- hsa-miR-6835-3p
